HARMANE
Homo sapiens, Probes & Drugs

Targets (33):
- ACHE (acetylcholinesterase (Yt blood group)): biochemical pActivity 4.68
- ALDH1A1 (aldehyde dehydrogenase 1 family member A1): biochemical pActivity 4.57
- APEX1 (apurinic/apyrimidinic endodeoxyribonuclease 1): biochemical pActivity 4.45
- CHRM1 (cholinergic receptor muscarinic 1): biochemical pActivity 4.6
- CYP1A2 (cytochrome P450 family 1 subfamily A member 2): biochemical pActivity 6.05
- CYP2D6 (cytochrome P450 family 2 subfamily D member 6 (gene/pseudogene)): biochemical pActivity 4.75
- CYP3A4 (cytochrome P450 family 3 subfamily A member 4): biochemical pActivity 5.4
- GABRA1 (gamma-aminobutyric acid type A receptor subunit alpha1): biochemical pActivity 5.26
- GABRA2 (gamma-aminobutyric acid type A receptor subunit alpha2): biochemical pActivity 5.26
- GABRA3 (gamma-aminobutyric acid type A receptor subunit alpha3): biochemical pActivity 5.26
- GABRA4 (gamma-aminobutyric acid type A receptor subunit alpha4): biochemical pActivity 5.26
- GABRA5 (gamma-aminobutyric acid type A receptor subunit alpha5): biochemical pActivity 5.26
- GABRA6 (gamma-aminobutyric acid type A receptor subunit alpha6): biochemical pActivity 5.26
- GABRB1 (gamma-aminobutyric acid type A receptor subunit beta1): biochemical pActivity 5.26
- GABRB2 (gamma-aminobutyric acid type A receptor subunit beta2): biochemical pActivity 5.26
- GABRB3 (gamma-aminobutyric acid type A receptor subunit beta3): biochemical pActivity 5.26
- GABRD (gamma-aminobutyric acid type A receptor subunit delta): biochemical pActivity 5.26
- GABRE (gamma-aminobutyric acid type A receptor subunit epsilon): biochemical pActivity 5.26
- GABRG1 (gamma-aminobutyric acid type A receptor subunit gamma1): biochemical pActivity 5.26
- GABRG2 (gamma-aminobutyric acid type A receptor subunit gamma2): biochemical pActivity 5.26
- GABRG3 (gamma-aminobutyric acid type A receptor subunit gamma3): biochemical pActivity 5.26
- GABRP (gamma-aminobutyric acid type A receptor subunit pi): biochemical pActivity 5.26
- GABRQ (gamma-aminobutyric acid type A receptor subunit theta): biochemical pActivity 5.26
- HPGD (15-hydroxyprostaglandin dehydrogenase): biochemical pActivity 4.55
- HSD17B10 (hydroxysteroid 17-beta dehydrogenase 10): biochemical pActivity 4.6
- KDM4E (lysine demethylase 4E): biochemical pActivity 4.6
- LEF: biochemical pActivity 5.7
- MAOA (monoamine oxidase A): biochemical pActivity 7.54
- MAPT (microtubule associated protein tau): biochemical pActivity 6.25
- NFKB1 (nuclear factor kappa B subunit 1): biochemical pActivity 5.7
- NPSR1 (neuropeptide S receptor 1): biochemical pActivity 5.3
- TDO2 (tryptophan 2,3-dioxygenase): biochemical pActivity 5.2
- TSHR (thyroid stimulating hormone receptor): biochemical pActivity 4.6
